Phenotype: Gonadoblastoma
Species: Homo sapiens
Database: Human Phenotype Ontology gene annotations
Description: The presence of a gonadoblastoma, a neoplasm of a gonad that consists of aggregates of germ cells and sex cord elements.
Identifier: HP:0000150
Parent terms: is a Abnormal internal genitalia; is a Germ cell neoplasia
Child terms with annotated genes: Testicular gonadoblastoma (11); Ovarian gonadoblastoma (11)

Genes with this phenotype in their diseases (18):
- DHH (desert hedgehog signaling molecule): 46,XY sex reversal 7 (OMIM:233420, 2/6); 46,XY gonadal dysgenesis-motor and sensory neuropathy syndrome (ORPHA:168563, occasional)
- PAX6 (paired box 6): WAGR syndrome (OMIM:194072, occasional)
- CDKN1C (cyclin dependent kinase inhibitor 1C): Beckwith-Wiedemann syndrome (OMIM:130650)
- NR5A1 (nuclear receptor subfamily 5 group A member 1): 46,XY partial gonadal dysgenesis (ORPHA:251510, frequent)
- VAMP7 (vesicle associated membrane protein 7): 46,XY partial gonadal dysgenesis (ORPHA:251510, frequent)
- DHX37 (DEAH-box helicase 37): 46,XY partial gonadal dysgenesis (ORPHA:251510, frequent)
- KCNQ1OT1 (KCNQ1 opposite strand/antisense transcript 1): Beckwith-Wiedemann syndrome (OMIM:130650)
- SOX9 (SRY-box transcription factor 9): 46,XY sex reversal 10 (OMIM:616425, 1/5); 46,XY partial gonadal dysgenesis (ORPHA:251510, frequent)
- IGF2 (insulin like growth factor 2): Beckwith-Wiedemann syndrome (OMIM:130650)
- MAP3K1 (mitogen-activated protein kinase kinase kinase 1): 46,XY sex reversal 6 (OMIM:613762, 1/17); 46,XY partial gonadal dysgenesis (ORPHA:251510, frequent)
- NR0B1 (nuclear receptor subfamily 0 group B member 1): 46,XY partial gonadal dysgenesis (ORPHA:251510, frequent)
- WWOX (WW domain containing oxidoreductase): 46,XY partial gonadal dysgenesis (ORPHA:251510, frequent)
- GeneID:105259599: Beckwith-Wiedemann syndrome (OMIM:130650)
- GATA4 (GATA binding protein 4): 46,XY partial gonadal dysgenesis (ORPHA:251510, frequent)
- WT1 (WT1 transcription factor): 46,XY partial gonadal dysgenesis (ORPHA:251510, frequent); nephrotic syndrome type 4 (OMIM:256370, 2/24); WAGR syndrome (OMIM:194072, occasional); 1 more
- ZFPM2 (zinc finger protein, FOG family member 2): 46,XY partial gonadal dysgenesis (ORPHA:251510, frequent)
- SRY (sex determining region Y): 45,X/46,XY mixed gonadal dysgenesis (ORPHA:1772, occasional); 46,XY partial gonadal dysgenesis (ORPHA:251510, frequent); 46,XY sex reversal 1 (OMIM:400044)
- KCNQ1 (potassium voltage-gated channel subfamily Q member 1): Beckwith-Wiedemann syndrome (OMIM:130650)
